# appendicitis

Organism: Homo sapiens
Source: Rat Genome Database disease ontology annotations
Evidence codes: EXP inferred from experiment; IAGP association of genotype and phenotype; IDA direct assay; IEP expression pattern

An appendix disease that involves inflammation and infection of the appendix caused by the blockage of the lumen with a small, hard piece of stool, a foreign body or worms. Mucus backs up in the appendiceal lumen, causing bacteria that live inside the appendix to multiply. The infection has symptom pain, in the upper abdomen initially and later in the lower abdomen, has symptom nausea, has symptom vomiting and has symptom fever.

Genes annotated directly (5):
- IFNG (interferon gamma): EXP from CTD PMID:16367942
- RET (ret proto-oncogene): IAGP from ClinVar; IAGP from ClinVar PMID:11230481; IAGP from ClinVar PMID:16384843; 2 more
- IL10 (interleukin 10): EXP from CTD PMID:16367942
- F2 (coagulation factor II, thrombin): IDA PMID:21663567
- PLAU (plasminogen activator, urokinase): IEP PMID:19153874

Identifier: DOID:8337
Synonyms: acute appendicitis; acute appendicitis with generalized peritonitis; acute appendicitis with peritoneal abscess; Perforated Appendicitis; ruptured appendicitis
Parent terms: is a gastroenteritis; is a appendix disease; is a Intraabdominal Infections
